Set: neuronal action potential (GO:0019228)
Species: Danio rerio
Database: FishEnrichr library GO Biological Process 2018
Set type: genes annotated to a Gene Ontology biological process

Genes (9):
- scn1laa (sodium channel, voltage-gated, type I-like, alpha)
- scn12aa (sodium channel, voltage gated, type XII, alpha a)
- scn8ab (sodium channel, voltage gated, type VIII, alpha subunit b)
- scn4aa (sodium channel, voltage-gated, type IV, alpha, a)
- rnf121 (ring finger protein 121)
- scn4ab (sodium channel, voltage-gated, type IV, alpha, b)
- kiss1 (KiSS-1 metastasis suppressor)
- scn1lab (sodium channel, voltage-gated, type I like, alpha b)
- scn8aa (sodium channel, voltage gated, type VIII, alpha subunit a)
